Organism: Homo sapiens
Source: Harmonizome dataset TISSUES Text-mining Tissue Protein Expression Evidence Scores
Set type: tissue
Association: protein-tissue associations from automated text-mining of biomedical literature
Measurement: association by text-mining

Genes (3):
- CA1 (carbonic anhydrase 1)
- MAPT (microtubule associated protein tau)
- TRH (thyrotropin releasing hormone)

Gene set: anterior spinal root
The motor division of each spinal nerve, attached centrally to the spinal cord and joining peripherally with the corresponding posterior (sensory) root to form the nerve before it emerges through the intervertebral foramen. It conveys motor fibers to skeletal muscle and contains preganglionic autonomic fibers at thoracolumbar and sacral levels. There are 31 anterior and 31 posterior roots: 8 cervical, 12 thoracic, 5 lumbar, 5 sacral, and 1 coccygeal. Called also ventral or motor root of spinal nerve, root ventralis nervi spinalis, and root motoria nervi spinalis. (BRENDA Tissue and Enzyme Source Ontology, BTO_0000865)
